adenosine catabolic process
Danio rerio, Gene Ontology annotations

The chemical reactions and pathways resulting in the breakdown of adenosine, adenine riboside, a ribonucleoside found widely distributed in cells of every type as the free nucleoside and in combination in nucleic acids and various nucleoside coenzymes.

Identifier: GO:0006154
Synonyms: adenosine breakdown; adenosine catabolism; adenosine degradation
Parent terms: is a adenosine metabolic process; is a purine ribonucleoside catabolic process
Aspect: biological process
Evidence codes: IBA biological aspect of ancestor; IEA electronic annotation; ISS sequence or structural similarity

Genes annotated directly (4):
- mapda (N6-Methyl-AMP deaminase): involved in, IBA
- ada2b (adenosine deaminase 2b): involved in, IEA
- ada2a (adenosine deaminase 2a): involved in, IEA; ISS; IBA
- ada (adenosine deaminase): involved in, ISS; IBA
